cefdinir
Homo sapiens, DSigDB

Evidence: approved drug, ChEMBL activity

Targets (4):
- SUMO1 (small ubiquitin like modifier 1): IC50 6250.0 nM
- CTDSP1 (CTD small phosphatase 1): IC50 4480.0 nM
- KDM4A (lysine demethylase 4A): Potency 19952.6 nM
- ACP1 (acid phosphatase 1): IC50 19600.0 nM
